Gene set: Human rhinovirus B26 1B
Species: Homo sapiens
Database: Enrichr library Virus-Host PPI P-HIPSTer 2020
Set type: human proteins that interact, or are predicted to interact, with a virus or viral protein
Resource: http://phipster.org/

Genes (34):
APP, BRCA1, C4BPA, CD101, CD46, CD55, CD8A, CFHR4, CSMD1, CSMD2, CSMD3, CSNK2A1, FN1, GRB2, ICAM1, IGSF3, LAMA2, NPM1, RB1, RBL1, RBL2, SELP, SFN, SRC, STAT1,
STAT3, SVEP1, TIMD4, YWHAB, YWHAE, YWHAG, YWHAH, YWHAQ, YWHAZ
